Organism: Homo sapiens
Source: Enrichr library Elsevier Pathway Collection
Set type: genes taking part in a curated pathway
Resource: http://www.transgene.ru/disease-pathways/

Genes (193):
PON1, GJA1, ANXA1, AURKC, TRIM36, SPATA16, H1-7, NR2F2, CALR3, CATSPER4, CCNA1, CLGN, ELOVL2, HTT, DAZ2, PIWIL1, DEFB1, MNS1, ASZ1, TDRD1, MAPK1, VRK1, DNMT1, CSTF2T, EGR4,
CIRBP, KDM3A, DAZ1, DRC9, HDAC1, GALNTL5, NECTIN2, SBF1, NR2C1, DNMT3L, ADAM2, ROPN1L, RET, AGT, PROK2, SEPTIN12, CTNNB1, FZR1, TAFAZZIN, LGR4, CLDN7, SP2, TSPY1, LIPE, CRACR2A,
ESR1, CLDN1, SLC9C1, PPP1CC, UBE2B, SPEM1, CATSPER3, P2RX1, NR0B1, DMWD, ESR2, PRND, MIR221, ATP6V0A2, CRISP2, GSTT1, CDKN2C, MASP1, GAPDHS, FST, OAZ3, PICK1, STAR, DYNLT2, MLH3,
EPAS1, MIR383, MSH5, ADAM3A, SPATA12, BTRC, PAEP, TRPV3, SYCP1, CYP19A1, CUL4A, MOV10L1, FSTL3, CYP11A1, INSL3, SPO11, MTHFR, VPS54, NR0B2, HSF1, PXT1, FSHR, DDX3Y, SP1, POLL,
SYCP3, RPGR, HSPA2, TEKT2, ROPN1, NANOS2, ATP8A1, USP9Y, FKBP6, PRM2, NAT2, SLC26A8, CLCN2, NANOS3, SELENOP, AQP7, PRM1, TSSK2, GPX4, ENO4, MSH2, TNP2, WT1, CHD5, KMT2E,
CLDN3, E2F1, CATSPER2, STYX, IGFBP1, LRP8, PDE3A, CADM1, SYCP2, APAF1, FKBP4, CREM, LDHC, SOX3, HSD3B2, DMC1, DAZL, ZBTB16, RXFP2, RPLP1, PMS2, GSTM1, TSSK1B, BCL2L1, TAF7L,
MTMR2, AR, USP26, SPAG6, CATSPER1, H2BW1, CEP131, ELP1, HSFY1, PARK7, PCSK9, HSPA1A, ETV5, PYGO2, MLH1, POLG, CFTR, CDKN2D, SEPTIN4, ADAM17, BCL2L2, ADAD1, PRL, TXN, CIMAP3,
NOS3, DNMT3A, HECW2, FANCD2, MAPK3, TYSND1, DLX5, IFNG, DHH, PLCZ1, PAIP2B, LEP, YBX2, CLDN4, TSSK6, KLHL10, UGT8, DICER1

Set: Proteins Involved in Male Infertility
